Organism: Drosophila melanogaster
Source: TFLink, small-scale evidence

Targets (1):
- spok (spookier): electrophoretic mobility shift assay [REDfly]; PMID 20965965, 26658797

Transcription factor: Ouib (ouija board)
